# PD226964

Organism: Homo sapiens
Source: Probes & Drugs

Targets (5):
- LMNA (lamin A/C): biochemical pActivity 4.6
- MAPT (microtubule associated protein tau): biochemical pActivity 4.7
- RORC (RAR related orphan receptor C): biochemical pActivity 4.62
- ALDH1A1 (aldehyde dehydrogenase 1 family member A1): biochemical pActivity 4.4
- NPSR1 (neuropeptide S receptor 1): biochemical pActivity 5.0
